ZNF648 (zinc finger protein 648)
Homo sapiens, ChEA3 tissue library, adipose

Content: genes co-expressed with the factor in samples of this tissue

Co-expressed genes (300):
KRTAP10-8, OR5BD1P, PRAMEF27, MED15P8, LY6L, CHAT, AKAP8P1, OR10H2, HCG19P, TEX28, CBX1P5, OR4P4, KRT127P, SPATA31A5, RPL7AP61, OR8D1, KRT18P56, OR4K6P, RP11-419C19.3, POU5F1P2, HES3, SLC29A4P2, MRM3P1, TEKTL1, AC004074.4,
OR5AP1P, OR52E8, CH17-38B12.4, RP11-1223D19.6, TTLL8, AC140725.8, SGO1P2, RP11-548K12.5, AGGF1P6, OR6U2P, VN1R66P, SLC7A15P, RP11-483E23.3, GOLGA2P1, MTND5P31, KRT126P, OR4D7P, OR4H6P, MROH4P, PRAMEF7, PIGPP3, RP11-73B2.3, ZNF646P1, IGHV3-76, RP11-498E11.2,
GPR32P1, OR2Z1, RP11-541H12.1, OR7E156P, GHC-1077H7.2, OR10P1, FGFR3P5, VN1R92P, GAMTP2, CH507-254M2.6, RP11-1109M24.15, PRAMEF8, COL11A2P1, OR4C48P, GPR101, RP11-599B13.9, AC114783.1, BX682235.1, ACTL9, NOBOX, TEX13B, GPR148, KIR2DP1, IRX1P1, RP4-551E13.2,
MTCO2P23, NTF6G, ZNRF4, MRE11P1, OR4A50P, RP11-353J17.3, USP17L17, RP11-185O21.1, OR4F4, OR2T35, VN1R64P, PROKR2, OR4N1P, IGHV3-29, TPRX2, GARIN5B, AC124944.4, Z84721.4, KRTAP6-3, PRR20A, PRR20B, PRR20D, PRR20E, FEV, RP11-23J9.3,
PRAMEF32P, OBP2A, RP5-859I17.3, QTRT1P1, CLUHP11, MTND1P35, OR11G1P, IFNA10, IGHV3-79, RP11-342M3.2, OR56A3, OR10G9, OR2M4, RP11-131O15.2, RP11-388E23.3, SALL1P1, MED15P7, POTED, AP000435.3, VN1R33P, DNM1P50, RP3-406C18.2, SALL4P2, C1QL2, RP11-642D6.1,
TUBB8P5, RP11-1081L13.5, IGHV3-52, KRASP1, AC079355.1, RP11-1137G4.4, RP11-247I13.6, OR10R3P, RP4-657M3.2, HMGB1P38, EPHA8, CREB3L3, CENPUP1, OR1A2, RP11-692E14.1, KRT125P, OR51G1, AC016908.1, RP11-313C15.2, KIR2DL5A, RP5-884C9.3, NANOS2, OR2G6, USP17L24, USP17L25,
USP17L26, NMNAT1P3, NGB, AC134915.1, C10orf71, RPL5P20, RBBP8NL, KLK9, CDX4, E2F4P1, HAUS6P2, PRAMEF31P, CTD-2571E19.3, GNG13, RP11-72M10.7, CYP4F27P, PRAMEF4, RAB28P4, RP11-21C4.5, ARL2BPP7, MYCLP1, GSX1, LARP7P3, AC004062.2, RP11-98L5.5,
SPATA31A1, GOLGA8G, CYLC1, VN1R38P, KRTAP13-2, OR5H6, AC007394.3, PRAMEF13, GPATCH11P1, MAGEB1, USP17L14P, ABCF2P2, OPN1MW, OR6K3, CSTP1, GTF2IP2, SCRT1, DEFB121, IFNA12P, RP11-19P22.7, GALP, RPL31P33, GAGE12H, TGM6, LYPLA1P2,
PSMB11, CSN3, RP3-407E4.3, RP11-432M8.8, IGLCOR22-1, AP000647.3, FAM90A27P, RP11-1267H10.1, RP11-289E15.1, ANTXRL, OR2Y1, FOXN1, GRAMD4P2, OR5J2, RP11-10F11.3, MED15P5, SYT3, FKBP4P7, ODF4, RP11-89M20.1, RP11-702L6.1, SPMAP2, RP11-403N16.5, MTND6P8, KRTAP10-13P,
FBN3, CACNG5, MTND6P20, PIGCP2, LEUTX, CHRNA4, ACTL6B, CT47B1, TP53TG3E, RP11-276H19.4, RP11-414H17.2, OR4K17, KLHL1, MRPL48P1, OR51P1P, SYNGR4, KRT16P2, ZNF971P, TAS2R7, OR11K2P, RP11-359H3.4, AVPR1B, EPS8L3, DBX1, OR4M1,
MAGEB6, RP11-480G7.3, RP11-466J24.1, FGFR3P1, RARRES2P7, XAGE1B, RESP18, SOHLH1, OR10G8, OR5AC2, RP11-795A2.3, RP11-432L12.1, TRAPPC2P8, OR6Y1, RP11-989E6.1, CYP11B1, RAET1M, RP11-1217F2.17, LL0XNC01-177E8.2, OR8J2, RP11-656A10.1, CTD-2613O8.1, OR4X1, GOLGA6L6, CDCA4P2,
CYP4F44P, RP11-392L5.2, PAX2, TUBB4BP6, IGLVIV-53, ATG4AP1, RP1-288M22.1, CST13P, MMD2, KNCN, FAM181A, MTND6P10, CTD-2616J11.15, MRPS17P3, CNOT4P1, RP11-740N7.3, RP11-219H23.2, OR6C70, AP006288.1, CLPSL1, NPBWR2, VN1R35P, RP11-10G15.4, KLF8P1, KRT128P
